Organism: Caenorhabditis elegans
Source: WormBase anatomy annotations

Genes expressed here (2):
- plx-2 (Plexin-2): WBPaper00040551
- pax-3 (Paired box protein 3 homolog): WBPaper00049356

Structure: P5/6L
Postembryonic blast cells for ventral cord motorneurons, ventral hypodermis, vulva, male preanal ganglion; ventral hypodermis in L1
Identifier: WBbt:0004416
Parent terms: is a ventral cord blast cell
